Organism: Xenopus tropicalis
Source: Xenbase phenotype annotations

Genes whose perturbation gives this phenotype (3):
- dlg5 (discs large homolog 5): morpholino injection PMID:32631816
- rb1 (retinoblastoma 1): CRISPR PMID:27739525
- rbl1 (retinoblastoma-like 1): CRISPR PMID:27739525

Phenotype: abnormal brain ventricle morphology
Any unspecified morphological anomaly of the brain ventricle, such as, for example, abnormal shape or colour.
Identifier: XPO:0101862
Synonyms: abnormal morphology of brain ventricle
